Organism: Mus musculus
Source: miEAA, GO Annotations indirect mature

microRNAs (1):
- mmu-miR-30e-5p

microRNA set: purine nucleobase biosynthetic process (GO:0009113)
